# Persistent hyperplastic primary vitreous

Organism: Homo sapiens
Source: Orphanet rare diseases and associated genes

A rare ophthalmic disorder characterized by mostly unilateral failure of the regression of a fetal ocular vessel component, the tunica vasculosa lentis and/or the hyaloid system, resulting in an anterior (presenting with microphthalmia, leukocoria, cataract, glaucoma, elongated ciliary processes, shallow anterior chamber, and retrolental fibrovascular membranes, among others) or posterior disease subtype (with microphthalmia, leukocoria, presence of a retinal fold or detachment, hypo- or dysplastic optic nerve, and vitreous membranes and stalk), respectively. Most patients present with a combination of the two subtypes.

Associated genes (3):
- ATOH7 (atonal bHLH transcription factor 7): disease-causing germline mutation(s), PMID:22645276
- FZD4 (frizzled class receptor 4): disease-causing germline mutation(s), PMID:19172507 PMID:20092598 PMID:20301506
- NDP (norrin cystine knot growth factor NDP): disease-causing germline mutation(s), PMID:20301506

Identifier: ORPHA:91495
Parent terms: is a Syndromic genetic cataract; is a Rare non-progressive vitreoretinopathy; is a Syndromic cataract
